Organism: Macaca mulatta
Source: Gene Ontology annotations
Aspect: molecular function
Evidence codes: IBA biological aspect of ancestor; IEA electronic annotation

Genes annotated directly (1):
- LGALS12 (galectin 12): enables, IBA; IEA

GO term: lactose binding
Binding to lactose, a disaccharide of glucose and galactose, the carbohydrate of milk.
Identifier: GO:0030395
Parent terms: is a disaccharide binding
